Organism: Rattus norvegicus
Source: Gene Ontology annotations
Aspect: biological process
Evidence codes: IDA direct assay; IEA electronic annotation; IEP expression pattern

Genes annotated directly (5):
- Dync1h1 (dynein cytoplasmic 1 heavy chain 1): involved in, IEP PMID:8922673
- Myh6 (myosin heavy chain 6): involved in, IEP PMID:17111039; IEA
- Myh7 (myosin heavy chain 7): involved in, IEP PMID:17111039; IEA
- Pnpla3 (patatin like domain 3, 1-acylglycerol-3-phosphate O-acyltransferase): involved in, IEP PMID:19619606
- Six1 (SIX homeobox 1): involved in, IDA PMID:22197309

Genes annotated directly: involved in, IEA (4):
Myh13, Myh15, Myh3, Myh7b

GO term: cellular response to 3,3',5-triiodo-L-thyronine
Any process that results in a change in state or activity of a cell (in terms of movement, secretion, enzyme production, gene expression, etc.) as a result of a 3,3',5-triiodo-L-thyronine stimulus.
Identifier: GO:1905243
Synonyms: cellular response to Liothyronin; cellular response to Liothyronine; cellular response to Liothyroninum
Parent terms: is a cellular response to amino acid stimulus; is a cellular response to nitrogen compound; is a cellular response to oxygen-containing compound; is a response to 3,3',5-triiodo-L-thyronine
